# bronchus (part 2 of 2)

Organism: Homo sapiens
Source: Harmonizome dataset HPA Tissue Protein Expression Profiles
Set type: tissue
Association: protein-tissue associations by differential expression of protein across tissues
Measurement: protein expression by immunohistochemistry

Either of the two primary divisions of the trachea that lead respectively into the right and the left lung. (BRENDA Tissue and Enzyme Source Ontology, BTO_0001340)

High expression, continued:
RCC1, ADAM9, CDKN1A, LGI1, ZNF550, RMND1, C4orf17, VKORC1L1, PRAME, VTCN1, TENT5D, ASB2, BAZ2A, TSPAN6, CCT4, GPX8, KLHL8, KLHL38, IFT122, EFHC1, INPPL1, PGBD2, EIF4H, FUOM, SYNE1,
LSMEM1, TBK1, FCGR2B, PRXL2B, PFDN5, BBS1, MASP1, NFS1, PKMYT1, HECW1, COA1, GEMIN5, LEMD1, PXDN, GHDC, GRHL2, ATXN2, CASP5, SH3TC2, LMO2, FAM86B2, FAM86B1, EEF2KMT, MIR4640, IBA57-DT,
CCDC124, CIMIP5, ZCCHC2, TACSTD2, DNAJB7, SIM2, DCAF12L2, ZNF790, ARK2C, DMRTA2, LRRC75B, RWDD2B, NEDD4, RGS16, COX4I2, LOC100509620, MYO6, GALNT12, FNDC9, ASIC5, ESYT2, CLIC6, TMEM71, KNTC1, FAM241B,
GARIN1B, TMEM187, ZNF420, NDUFAF2, CMPK1, FOXP4, MGAT1, TMEM126A, EDNRB, MGAT3, FAM120AOS, FCRL5, FBXL8, ZBTB5, PTPDC1, ARHGAP5, CLCN5, TMEM150A, KRTCAP3, POLD3, TTLL4, PRR15L, GCHFR, OGA, LDLRAD1,
OR1Q1, TIFA, PRDM14, SPATA6, UACA, CCDC150, ANXA1, FKBP6, FHOD3, TEKT4, SNX4, PLLP, KRT83, NOP58, TNFAIP8, MAP10, MYCBP2, INSRR, CCNB2, PLCD4, SUPT7L, EIF2B4, ZNF786, TSPYL4, KRTAP8-1,
CCAR2, BANK1, GJB2, GRIN2D, ZKSCAN8, MON1B, B3GNT5, RAD54L, LUM, IFNLR1, HAUS3, TBX18, ZCWPW2, ANKS1A, AKR1D1, NFE2L3, GYS2, ZNF684, PHLPP2, PLGRKT, RBM11, CEACAM4, LAGE3, AHNAK2, CNTNAP1,
C4BPB, TTC17, MRPL47, TM2D3, ROCK1, SRSF9, TMEM209, MUS81, SLC35B4, ZFP30, OR10R2, HIRIP3, TMC7, TP63, MYO1H, PHRF1, RPL41, NOD2, XAGE1B, MTRES1, KIAA0232, ZNF583, PPM1E, PGAM1, PGAM4,
PDLIM1, IZUMO3, EPS8L1, CTNNA1, PJA1, KAT6A, CTSB, IMMP1L, MAN2B1, EML1, ABCC11, NOA1, SLC25A3, AGAP4, AGAP9, AGAP11, VPS33B, MAGEB17, LARGE1, MVK, MPHOSPH8, GSDMA, ITPRIPL1, SCUBE1, TLCD4,
CYGB, CFAP20, CACNA1B, CHMP2B, PCP4, HGSNAT, MIER1, CAPN13, STK3, SLC4A8, PSMG3, FETUB, TMEM64, HCFC2, TRIM22, LMCD1, LRRN2, TRERF1, SDHA, DGKQ, CTAGE1, ZNF827, KCNJ13, ALCAM, PRMT7,
HINT2, PDPN, NUDT14, PLCB2, LRRTM1, EXOSC3, HRH1, CCP110, DCAF17, PLEKHA4, SPZ1, C9orf78, SLC20A1, GJB5, TSEN2, GLG1, COG1, LINC02868, TBCD, CDH11, SFSWAP, CAMKK1, TRAPPC12, DOK7, EPX,
CYRIB, GUCA1C, SRM, MVB12B, NMT1, RPL21, SDHB, MNMIP1, SERAC1, LRIG1, CYTIP, MXRA5, POGK, TFDP1, CD226, DGKE, CKAP5, ARHGAP18, WNT7A, NCBP1, SPATA9, SH2D3A, EMP2, DNAJC24, WDR3,
LINC01561, TMEM184B, NANOS1, TAC1, ACOXL, RPS2, CDKL3, ATP9A, GJB1, CDON, MCAT, CIB2, ANKRD42, PTDSS2, MORN3, CRELD1, PLAAT5, MSH3, ANXA2R, GPSM2, C6orf15, LMO7, GATAD2B, STPG3, RIPK2,
ZDHHC13, NDUFV2, SLC15A3, CIP2A, ZNF7, PIDD1, SMLR1, PRG4, TMEM242, ABHD16B, GALNT5, EIF2AK2, SLC66A3, POFUT2, PRSS35, SENP8, TMBIM6, ABHD3, ZNF579, SLC36A3, FAM149B1, IL22RA2, FHIP1B, ZBTB7A, SRPK1,
DFFA, PUSL1, GREM2, ATG16L2, PLCXD2, AGPAT2, MAT2A, NTRK3, RINL, RBPJL, PRKAB1, DRC4, IFFO2, PHF12, DAAM1, CCDC28B, THAP6, LINC02907, KDM1A, LRBA, MRPL49, ZNF816, DSE, ADPRH, CCT6A,
ESD, HOXB7, E2F4, CEP170B, IDH3A, MAP3K7, ADCK1, RNF14, CTSV, HSPA2, ECSIT, BLTP3A, SSC4D, PARP2, SLC31A1, LINC02693, SFRP5, IRGQ, NOMO2, GLT8D1, SCNN1B, KRT31, LMF2, OLR1, GTF2IRD1,
SETD7, TMEM89, CFAP276, PIGH, OSBP2, ZNF34, DHFR2, KCNH3, PRODH, HSD17B6, TMEM218, PIK3CA, TDRD7, TULP3, ZNF200, TMEM198, GPR135, CAMK1, PGGT1B, PLK1, ZNF425, CLASRP, VPS39, FGF9, VWA2,
DTNB, C1QB, LGSN, LRRC2, TMEM215, CRISPLD2, HMX2, NGFR, LOC102723788, GFI1B, UST, ERICH6B, GPR156, TRABD2A, TRABD2B, FKBPL, NOMO3, CAPN8, MKS1, LOC100506403, SPEF2, P3H2, PCBD2, BTBD1, LAMA1,
DCN, JAML, SMAGP, ARAP3, PXMP4, KCNG4, SORCS1, ANKRD34B, AHSA2P, GATD3, UBA1, IL7, DIS3L, CD274, PTH1R, WDR75, PIGR, ARLN, BPHL, NIM1K, CANT1, MEIS3, LIF, MRPS31, KRT5,
TYW1, SEPTIN10, PLEKHG1, RTTN, DERL3, CRBN, ANKHD1-EIF4EBP3, ANKHD1, STARD5, MYSM1, TXLNB, PPP2R2B, TCIM, FAS, ESRP2, ARL2BP, EDC4, KIF2A, FBXO44, RRAGC, HSPA12A, SEMA5B, SYTL2, REV3L, HEXD,
CCDC47, RAB41, THAP2, KLC4, RC3H2, SDHAF4, TIMM17B, LRGUK, GLT6D1, UBR7, SLC10A6, BDH1, NAT1, STRAP, MCMBP, TUBA1B, TESK2, LOC102724054, AGR2, ADTRP, TRMT11, RFNG, PLXNB2, NDEL1, CCNT1,
FAM3D, MBOAT1, PORCN, RPL4, TXN, TTC21A, FAM221A, WNT10A, RGS4, SPATA20, LDHD, HOXC5, NEDD4L, LEPR, CDC27, KRT24, PPL, SIAE, C19orf25, NKPD1, SLC26A10P, TRMT10A, IARS1, SRR, LRRC34,
RASSF8, MPP3, TEAD4, HOMEZ, EDC3, SF3B4, NIBAN1, ZFP14, FAM107B, OSTM1, MAPK9, PAK2, SLC5A12, PDK2, SNF8, ABHD14A, ADAMTS9, DRC7, ALG1, CCDC126, EPS15L1, MARK1, CSTF1, ABCG8, DRG2,
AFM, IDO1, MMAA, SETD9, IDH3G, SMAD9, PPP1CA, HLA-E, GNA15, IRX1, ZFYVE19, PRY, PRY2, SNX10, ADAT2, C14orf180, SLC2A6, ZNF345, NUP133, CCNG1, MFNG, TMEM125, CEP162, ZNF442, FRMD1,
COX11, SLK, CYP7B1, BCL7A, ZNF282, CAND1.11, KIF17, SIGLEC7, UBAC2, KCNJ4, DAPL1, ALK, SLC13A1, ABCB8, MAPK15, STXBP5, GPR132, UNC5CL, NIT1, CLHC1, IFT70A, MIR3620, GPC6, EFNB2, CRIP3,
AJAP1, PPA1, ANGPT1, NT5M, SPAG16, VMA22, PRPF6, RBM23, KLF1, CAMK1D, YIF1B, METRNL, GK5, XAGE3, SS18L1, GEMIN2, UBE2M, S100A16, EREG, OVCH1, EXOC3L2, CIMAP1D, FAM20C, FASLG, GPNMB,
CCDC68, ZXDB, ZXDA, TBX19, HSPA4L, ATP2A2, OR4X2, TSNAX, ITPKA, AGK, SLC35F1, ZBED8L, ZBED11, CDK16, PTGR2, NRG2, PDCL2, C14orf119, AXIN2, CDKN2D, MRPL23, PZP, ARL8A, ITSN2, ZBED3,
MRPL50, SCN2B, OR10Q1, HOXA2, ZNF333, OAT, CGN, KCND2, TRO, PTK7, EIF2B3, C6orf47, ITM2A, GSC2, NT5DC4, POU6F2, GLRX2, RPS15, ZNF662, COG7, IFNAR1, MOGAT1, WHAMM, SLC24A3, PITPNC1,
QSOX2, CDRT4, NUBPL, SPATS2L, IFT57, MYDGF, AASDH, MYO5C, AGPS, HSBP1L1, RDH13, SLFN5, TSR2, PRKCD, RAB26, SERPINB6, MRPL53, NRDE2, MYOM3, SETDB1, TIMP3, DRAM2, EIF5, TMEM74, FJX1,
SPATA17, CLIP3, HDDC2, SLC9A9, TSEN54, ZNF667, HDHD5, PRKAB2, FRAT2, TTC24, MCHR1, NDUFV3, QRSL1, FBXO43, NSUN7, SLC30A9, U2SURP, CEP131, IKZF3, OXCT1, GIMAP8, AGTR2, PAPOLG, ZNF688, SOX9,
DCHS2, UMAD1, OSTN, TIMM8A, SERINC5, GMPR, MS4A6A, TRIM44, NCOA5, PMM1, XPO1, FADS6, CDK4, ZMPSTE24, BTNL9, SLC35A3, SPIDR, ADAT1, CCDC87, MIPEP, FLCN, TNFAIP3, GPR173, LCN2, CHODL,
THRSP, MRPL20, SLC66A1LP, NRROS, TIGD6, ZFAND1, RPP30, HAO1, TRIM23, DHDDS, KDSR, RAB3GAP1, TMEM17, FANK1, MRPS24, GRIN2C, KIAA0753, ZNF513, CRADD, CRYZL1, SDHAF2, PLEKHA3, GADD45GIP1, TRIP12, ZIK1,
TRIR, CAV1, SLC6A6, KCNH6, KRR1, WDR90, CTSZ, ADAMTS10, CATSPERB, LZTS1, SMC1A, DDOST, MAOB, CORO2A, RAB12, AP3M2, PKP4, TTC32, NEBL, CT83, WEE1, NAA15, ADI1, PPWD1, KRT8,
LOC100507670, MAB21L3, MSRA, PPP1R9A, CARD14, APOL5, BTNL2, CFAP36, CIAPIN1, RAE1, ANKRD30B, SLIRP-OT1, ITGA2, KIAA1755, ELOVL7, SMPD2, HDAC6, TMEM131L, IPO13, SP9, PINLYP, BBS9, SRRM3, SLPI, IL17RD,
HSD17B2, HSPA8, UBA3, MAN2C1, RBM3, SEC31B, PCGF1, MAS1L, MAP3K11, SENP2, EIF3C, REXO4, HYKK, PSKH2, TST, NLRP13, EHF, SCN4A, IFT20, FCMR, SLC35F2, RAB11FIP3, SKA2, ETFBKMT, PLP1,
MTNAP1, FAM9B, MYADM, ZC3H14, UGGT2, CELF3, CNNM3, PIH1D1, TRPV4, YAE1, OSCP1, NLN, CTTNBP2NL, PAXX, MRPS7, NSUN6, IFITM5, GPR137C, ACSS3, LINC01565, SRMS, EFNB1, SH2D5, SLC41A1, SYMPK,
CHRNB1, CLDN9, CLDN6, SYNJ1, RITA1, RHOXF2B, TIMM44, SLAMF9, SAYSD1, EIF3K, NUP43, PCNT, ARFGEF1, RHOBTB3, MRAS, LONP1, CD300E, LACTB2, TMX4, DNA2, MYO1A, SLC25A21, ZSCAN5A, KATNB1, CEP15,
ATP8B4, CDCA3, ZNF70, DCLK3, RNF175, ADIPOR2, TRH, RADX, AASS, ZNF592, SYT17, HAP1, ACADS, LARP4B, NCKAP5L, GPAT3, TRIM4, LIG3, DYNC2H1, L3MBTL3, SPCS2, ALDH1B1, NBPF20, SUMO3, POLR3A,
TIPRL, SURF6, MYNN, ZNHIT1, MRPS17, RGS17, RPS6KA3, TGM2, WSCD1, CREB3L2, GRWD1, SV2B, KIF2C, GGT6, PTGER3, SLN, AQP5, MAPK1, BCL6, QPCTL, MYO3B, DIPK2A, COL20A1, EPS8L2, GTPBP6,
PLXNA1, ADAM32, SENP3, PDCD1LG2, KNCN, CFAP90, SERINC2, VMO1, BAX, SERPINF2, MOSPD2, FAM222A, UQCRQ, ACOT7, CCDC158, HSD17B8, CRELD2, C1QTNF9, C1QTNF9B, TUBB, SAMHD1, ERG28, EMSY, NEO1, FAM13B,
FOXRED2, TPPP, MPL, CRYBG1, LYSMD4, STK38L, MRS2, TGFBR1, ERMAP, DUSP12, COPB2, NUP107, IL36R, TSC22D2, ZNF717, LRRD1, OTOF, MRPL35, USP47, SLC11A2, RTP2, LMO7DN, EMC9, PLEKHF2, KDM4E,
L3HYPDH, HEATR6, TMEM39B, CD101, MXRA7, AGO2, CAMSAP3, CLEC18A, CLEC18C, IFITM1, PPP1R11, DEPDC4, PLAC8, ZNF710, LRRC46, ATRX, POU6F1, RALY, HYPK, CBLL1, FDPS, BRME1, RSPH14, RRM2B, HMCES,
FBXO24, COX5A, CLIP1, TRADD, BRWD3, MIR224, MAPK13, EGR4, TRUB1, OBSCN, SPATA31F1, RPH3AL, CD44, SLC26A2, NYNRIN, RNF222, USP21, MATCAP2, DCUN1D3, NYAP2, NDUFS4, CES5A, CBR1, RPL26, KCNA6,
NUDT17, SEZ6L2, VAPA, GCNT2, FXR2, PPIE, PHF3, TRIM67, MYG1, KRTAP20-3, ITIH5, ZNF143, LRRC39, ZNF37A, FXYD5, MDM4, PRPF3, MARS1, RPS4Y1, RPS4X, CCDC160, ZBTB3, ZSCAN12, CERS4, AKAP8L,
DMTF1, TMTC2, TM9SF4, TSPAN8, TENT4B, FXYD7, TM4SF5, CHL1, PDZRN3, JAKMIP3, PLPPR4, CCDC140, SNHG28, PRR7, RLIM, SERINC4, ZNF580, AURKC, MORN4, IL17RA, OAZ2, TASP1, JOSD1, ITPR3, RTRAF,
NSUN5, CFAP126, APPL2, RWDD2A, PANX2, UNC50, TMEM165, GADD45G, UTP18, FIGN, DDX46, EIF3CL, TRMU, DDIAS, PARP8, GNPTG, STXBP3, TMEM138, ABI1, UTP25, ARRDC4, ZNF570, SPCS1, UBR3, RBMS2,
KLHL3, LGALS9, AP1S1, FBXO33, CD59, ILRUN, NUDT10, NUDT11, NUDT3, TOM1, KPNA7, ALKBH1, TCF25, DRD1, PLD4, APC, NCK1, EFNA3, FRMD3, GTF2H1, SIPA1L3, ATXN7L1, RTP4, ABCG4, SLC6A8,
FCHSD1, ACAT1, ANLN, ACCSL, TRIM68, C5AR1, TMPRSS3, HDDC3, MAP3K15, DMAC2L, ANKRD39, KIAA1191, NLRP4, TMEM266, ADGRF4, CHPT1, EIF2S2, KRT15, ATG16L1, CRH, TRIP4, HSPB1, AKR1C3, PVRIG, INPP4B,
NPR3, RHOH, SSH3, RETNLB, HIGD1B, MTMR11, RNASE11, RNASE12, KHDRBS3, SALL1, MX2, SAMD9, HSPE1-MOB4, GRIK2, IP6K3, PPP1R12C, SMIM24, NAV1, TBC1D19, SAMD4A, ZNF555, CSRNP2, RAPGEF5, ILDR1, FIS1,
TSEN15, GALNT7, CRYM, SPATA31H1, IP6K2, CYP2R1, C7orf25, GABBR1, MRPL34, VPS28, ID4, CHCHD6, RASD2, WDR72, DDO, GFRA2, SARDH, IL1R1, DSC1, UBE2J2, HIF3A, GARIN5A, FIBP, OR1S1, OR1S2,
SCAMP4, NR2F1, RPL38, TMEM26, S100Z, DRC12, MAGI1, UNC93A, GTF2F2, ASXL3, SHISA6, CEP19, FNDC3B, RANBP2, CBR3, TTLL3, SRGAP1, PLEKHH3, ITGA11, HEMK1, PEX14, SLC26A6, FRRS1, HOXA5, FLII,
DKK4, AK8, DARS2, AFG2B, SPRYD7, OR2D3, OR2Z1, FAM217A, NRCAM, PRIMA1, EVPL, ZNF461, SRP19, RTN4RL1, MAGOHB, TMEM31, REL, FCHSD2, DMAC1, NADK, FFAR4, RFPL4AL1, RFPL4A, LSM6, C1orf94,
IL10, HBS1L, RPL26L1, PA2G4, INIP, ABCD3, PHF13, GTF2H3, MAGOH, KLHDC8A, ATP6V1A, TMEM177, PEX2, USF3, TRPM2, HSPA1L, CAPNS1, ZNF703, DLX6, PNRC1, YAP1, POU4F3, IGSF1, CDC20B, FOXA1,
ASCL3, CIBAR1, NQO1, GAL3ST4, UBXN11, SNORD21, PROM1, NINL, ABCG1, MOCS3, NAXD, TOMM20L, SERGEF, C12orf76, IL17D, ABTB1, DNAAF1, CDAN1, MAP7D3, LOH12CR2, SERTAD2, ALG9, IRX6, LRRC28, SGSM3,
SLC6A13, PPM1K, DGCR8, KRT6B, NCAPG2, SLX4, LINC01558, PSMD2, SDAD1, PRKG2, UROD, PTPA, STRBP, PDIA4, GSDMD, PINK1, LLGL2, ASCL4, KCNJ3, SLC15A1, ASTL, CCDC17, PRRC1, SLC44A3, LOC93432,
BAG1, SLC10A4, FOXD3, ULK4, ZBED4, LRRC14B, TNFRSF11A, SELENOT, TSTD1, SLC26A1, CCDC61, GALNT1, ANKRD18A, CHRNB3, MEN1, PPIL4, SNRPD3, MAST2, DMTN, RPS14, EEF1AKMT1, PPP1R10, CNNM1, EPS8L3, HIBADH,
BRIX1, TPD52L3, ETV3, TRPM7, PNRC2, MCU, ANKRD18B, DSP, PPID, MED18, POM121, ERI3, ZNF569, AOC1, DSG4, MTMR10, PFN2, SLC30A1, GGN, RPL23, UBQLN1, LINC00254, CACNA1D, FIG4, SERTAD4,
OCLN, ITGB1, COL28A1, HSF1, SLC39A2, MTFR2, ATP5F1C, NKAIN1, POLR2H, SHISA4, UTS2B, IRX2, P2RX2, DST, EFCAB3, PLA2G5, RIC8B, KCTD20, ENPP4, STARD10, CLDN7, FDFT1, CHEK2, UFM1, XPNPEP3,
ZNF449, DYM, TCP11L2, TP53BP2, LSG1, UBD, ARL6IP4, TMEM229B, MSMO1, OR4C3, PHLDA2, SIRT3, STRADA, IRF7, NIPSNAP3B, OTOL1, SYT9, XKRX, SPON2, PLD2, ACOT11, POP5, NIN, ISL1, CHML,
ADARB2, DGKZ, SLC22A24, POLR1G, CMYA5, PLPPR5, ERLIN1

Low expression (261):
MPHOSPH6, ZNF777, SMIM29, LDB1, IQSEC2, LIN28A, SLC35F6, ICOSLG, PHF6, NOX4, KIF22, PIP5K1B, NXPE2, PRKRA, TMEM247, RBM45, LOC101930059, ATAD1, ZFY, SIRAL1, MPG, OGFOD1, GPSM1, SIK2, PAPOLB,
VPS50, CALU, LDAH, PHLDB1, MIR3654, SLC8A1, PIGL, FBP2, NUB1, ATXN3L, GPRC5B, ANO10, NAV3, SERPINE1, OOSP1, BORCS8, RANBP9, LAPTM5, CLPB, LTB4R2, AHCY, HENMT1, TMX2, ASB13, TMEM41B,
ERN2, PTPRD, PRKACB, SMCO4, EHBP1L1, ATG4A, ZCCHC7, RNF44, CEP85, TPM4, FBL, LRRTM3, FHL2, PDCD11, ATP13A5, ERCC6-PGBD3, PGBD3, FXYD6, SCYL3, KLHDC3, ELK3, TMEM141, DCAF1, SLFN14, IL1R2,
NXT2, SERP1, SERP2, FZD10, RGS19, IDNK, MSRB2, ZNF227, MIX23, HAPLN3, LRTM2, MYO1E, HOXC10, ZNF304, TRAF3IP3, GDF6, THYN1, SPATC1, TMA16, PPIAL4G, PPIAL4D, UBE2D1, UBE2D4, UBE2D3, UBE2D2,
KIFBP, ABHD8, PSMC4, PARK7, SLITRK2, MIR1915HG, IL40, TBR1, TMED8, METTL1, PREPL, RNF214, VPS8, SLC16A12, POU2F1, CIDEB, SLC9A2, SAPCD2, MRPL16, NXPH1, NOTCH1, LARP1, RPLP0, SGSH, MCF2L,
EIF4EBP1, TENM3, FAM231A, FAM231C, C8orf33, COL25A1, MAX, HDAC8, RELA, FTMT, FTH1, TNK1, APOBEC3C, VAC14, GIN1, DNAH10, RETREG2, GPR108, GJA1, PPP1R14D, PRRX2, SLC6A15, IL24, STARD6, RP2,
STX5, CEP55, CDC25B, STIP1, SOCS4, MMP3, SPINK6, MTG2, STK39, TTI1, PTGS1, ZNF774, RBL2, SWT1, GASK1A, SULF2, CARMIL3, FAM167A-AS1, CD300LD-AS1, APLNR, WRAP73, MID1IP1, ENPEP, MRC2, IL18RAP,
SYNGR2, SLMAP, VAMP4, TRMT13, CENPH, BORCS7, SYNC, OAS2, COL5A1, ACO1, CTBP2, SEC24B, TMEM47, ATP6AP1L, SLC5A5, PRRG2, CCNL1, ZNF750, G6PC1, UXS1, CCDC112, BBS4, ATRNL1, ZNF606, H1-8,
RPL23A, P2RX3, TNFRSF9, ATF6, SEMA4G, ACSS2, NEDD9, SEMA4C, BRINP3, LYPD6B, GRAPL, MIEN1, IL15, ZNF396, LRRC20, LMTK1, XPO6, USP6, ESPNL, MEGF10, ZNF674, TRMT1L, CILP2, WDR46, FTCD,
NAGK, DAP, THAP7, GRIP1, GALT, LOC100507855, CCDC70, SPATS2, CMTM1, ETAA1, ATP2B3, RRM1, RNF7, AMD1, BNIP2, LOC100506302, CFL2, PAXIP1, RASA2, POFUT3, CD47, MSN, PEAR1, LSM5, SLC25A17,
RPF2, MIA, DMAP1, MCRS1, TSC22D4, SH3BGRL, PNMA2, XKR9, FSBP, IL4R, KCNE5
